Organism: Homo sapiens
Source: Harmonizome dataset GeneRIF Biological Term Annotations
Set type: biological term
Association: gene-biological term associations from literature-supported statements describing functions of genes
Measurement: association by literature curation

Genes (178):
ABCB1, ADAM12, ADORA1, AFDN, AGT, AGTR1, AHR, AKT1, ALK, AQP5, ARHGDIB, ARHGEF9, ARRB1, ATF1, ATF3, ATP2C1, ATP5PF, BCAR1, BCAR3, BMPR2, CACNA1C, CAMK2A, CAV1, CBL, CCN2,
CD24, CD63, CD99, CDC37, CDC42, CDH1, CDH5, CDKN1B, CFTR, COL4A1, CREB1, CRK, CSK, CTNND1, CXCL8, CYBB, DAB2, DOK2, EGF, EGFR, ERBB2, ESR1, F11R, F2, FGFR2,
FLOT1, FN1, FOS, FOXM1, FRS2, FURIN, FYN, GAB1, GAB2, GDF15, GHRL, GHSR, GIT1, GJA1, GNA14, GRK2, GSK3B, GUCY2C, HCK, HGF, HK2, HMGB1, HNRNPA1, HNRNPK, ICAM1,
IGF1, IGF1R, IGFBP5, IKBKG, IL6, ILK, IRF3, IRF4, IRF5, ITGA4, ITGA6, ITGAV, ITGB3, JAK2, JUN, KCNJ1, KCNMA1, KDR, KHSRP, KIT, LNX1, LPXN, LYN, MAPK1, MAPK14,
MAPK3, MAPK9, MED28, MET, MMP11, MMP14, MPP2, MPZL1, MT-CO2, MTOR, MUC1, MYLK3, NCOA3, NELFCD, NFKB1, NOS3, NOTCH1, NOX1, NPM1, NTRK1, PAG1, PAK4, PDE6G, PECAM1, PELP1,
PGR, PIK3CA, PIK3R1, PLCG1, PPP2R2C, PRKCA, PRKCD, PRKCE, PRMT1, PROK1, PTGER4, PTH1R, PTK2, PTK2B, PTK6, PTPN1, PTPN11, PTPN12, PTPN2, PTPN6, PTPRA, RELA, RHOA, RIGI, RMDN3,
S1PR4, SDCBP, SGK1, SHC1, SIRPA, SIRT2, SPHK2, SPP1, SPRY4, SRC, SRSF1, SSTR2, STAT3, STAT5B, TFAP2A, TGFB1, TIMP1, TLR3, TNF, TNFRSF1A, TP53, TRAF3, UGCG, VCAM1, VEGFA,
WASL, WNK4, YES1

Gene set: csrc
